# stomach fundus epithelium

Organism: Mus musculus
Source: Alliance of Genome Resources curated wild-type expression
Aspect: anatomical structure

Genes expressed here (10):
- Arf4 (ARF GTPase 4): (TS23, RNA in situ) PMID:21267068
- Axin2 (axin 2): (TS21, RNA in situ) PMID:32878924
- Cd34 (CD34 antigen): (TS23, RNA in situ) PMID:21267068
- Cym (chymosin): (TS21, RNA in situ) PMID:32878924
- Gas6 (growth arrest specific 6): (TS23, RNA in situ) PMID:21267068
- Gpx7 (glutathione peroxidase 7): (TS23, RNA in situ) PMID:21267068
- Lgr5 (leucine rich repeat containing G protein coupled receptor 5): (TS21, RNA in situ) PMID:32878924
- Syt1 (synaptotagmin I): (TS23, RNA in situ) PMID:21267068
- Wnt5b (WNT family member 5B): (TS21, RNA in situ) PMID:32878924
- Zgpat (zinc finger, CCCH-type with G patch domain): (TS23, RNA in situ) PMID:21267068

Identifier: EMAPA:17888
Parent terms: is a stomach epithelium; part of stomach fundus; part of stomach fundus mucosa
